hypotrichosis 5
Homo sapiens, Rat Genome Database disease ontology annotations

A hypotrichosis that has material basis in a mutation on chromosome 1p21.1-q21.3.

Identifier: DOID:0110702
Synonyms: EPS8L3-RELATED CONDITION; HYPT5; Marie Unna hereditary hypotrichosis 2; MUHH2
Parent terms: is a autosomal dominant disease; is a hypotrichosis
Evidence codes: EXP inferred from experiment; IAGP association of genotype and phenotype

Genes annotated directly (1):
- EPS8L3 (EPS8 signaling adaptor L3): EXP from CTD; IAGP from ClinVar; IAGP from OMIM; 2 more
